# Diminished ability to concentrate

Organism: Homo sapiens
Source: Human Phenotype Ontology gene annotations

The inability to focus or concentrate on a specific task, activity, or object. The subject may find themselves unable to grasp or understand written text and re-reads frequently without understanding. Familiar tasks or activities are severely compromised due to the lack of ability to concentrate. Thinking through multi-step problems is typically very difficult or impossible, leading to avoidance of such activities.

Genes with this phenotype in their diseases (23):
- HERC2 (HECT and RLD domain containing E3 ubiquitin protein ligase 2): developmental delay with autism spectrum disorder and gait instability (OMIM:615516)
- TBL1X (transducin beta like 1 X-linked): hypothyroidism, congenital, nongoitrous, 8 (OMIM:301033)
- HIVEP2 (HIVEP zinc finger 2): intellectual developmental disorder, autosomal dominant 43 (OMIM:616977, 1/6)
- HNRNPC (heterogeneous nuclear ribonucleoprotein C): intellectual developmental disorder, autosomal dominant 74 (OMIM:620688, 5/13)
- XPR1 (xenotropic and polytropic retrovirus receptor 1): Bilateral striopallidodentate calcinosis (ORPHA:1980, occasional)
- CMPK2 (cytidine/uridine monophosphate kinase 2): Bilateral striopallidodentate calcinosis (ORPHA:1980, occasional)
- YWHAZ (tyrosine 3-monooxygenase/tryptophan 5-monooxygenase activation protein zeta): Popov-Chang syndrome (OMIM:618428, 1/1)
- NAA60 (N-alpha-acetyltransferase 60, NatF catalytic subunit): Bilateral striopallidodentate calcinosis (ORPHA:1980, occasional)
- TWNK (twinkle mtDNA helicase): sensory ataxic neuropathy, dysarthria, and ophthalmoparesis (OMIM:607459)
- TREX1 (three prime repair exonuclease 1): retinal vasculopathy with cerebral leukoencephalopathy and systemic manifestations (OMIM:192315)
- ERF (ETS2 repressor factor): craniosynostosis 4 (OMIM:600775, 5/26)
- RRP12 (ribosomal RNA processing 12 homolog): Bilateral striopallidodentate calcinosis (ORPHA:1980, occasional)
- JAM2 (junctional adhesion molecule 2): Bilateral striopallidodentate calcinosis (ORPHA:1980, occasional)
- DYM (dymeclin): Dyggve-Melchior-Clausen disease (ORPHA:239, occasional)
- PDGFB (platelet derived growth factor subunit B): Bilateral striopallidodentate calcinosis (ORPHA:1980, occasional)
- SLC20A2 (solute carrier family 20 member 2): Bilateral striopallidodentate calcinosis (ORPHA:1980, occasional)
- TMEM163 (transmembrane protein 163): leukodystrophy, hypomyelinating, 25 (OMIM:620243, 1/4)
- ADA2 (adenosine deaminase 2): Sneddon syndrome (ORPHA:820, frequent)
- EMC10 (ER membrane protein complex subunit 10): neurodevelopmental disorder with dysmorphic facies and variable seizures (OMIM:619264, 1/2)
- PDGFRB (platelet derived growth factor receptor beta): Bilateral striopallidodentate calcinosis (ORPHA:1980, occasional)
- SPTBN1 (spectrin beta, non-erythrocytic 1): developmental delay, impaired speech, and behavioral abnormalities (OMIM:619475, 1/29)
- MYORG (myogenesis regulating glycosidase): Bilateral striopallidodentate calcinosis (ORPHA:1980, occasional)
- POLG (DNA polymerase gamma, catalytic subunit): sensory ataxic neuropathy, dysarthria, and ophthalmoparesis (OMIM:607459)

Identifier: HP:0031987
Synonyms: Concentration problems; Labored thinking; Lack of concentration; Poor concentration
Parent terms: is a Disordered formal thought process; is a Reduced attention regulation
